Organism: Gallus gallus
Source: Gene Ontology annotations
Aspect: molecular function
Evidence codes: IBA biological aspect of ancestor; IEA electronic annotation; ISS sequence or structural similarity

Genes annotated directly (4):
- LIG3: enables, IEA; IBA
- LIG4: enables, IEA; IBA; ISS
- LIG1: enables, IEA; IBA
- LOXL4 (lysyl oxidase like 4): enables, IEA

GO term: DNA ligase (ATP) activity
Catalysis of the reaction: ATP + deoxyribonucleotide(n) + deoxyribonucleotide(m) = AMP + diphosphate + deoxyribonucleotide(n+m).
Identifier: GO:0003910
Parent terms: is a DNA ligase activity
